microRNA set: RAB3GAP2
Species: Homo sapiens
Database: miEAA, NPInter mature

microRNAs (27):
- hsa-miR-892c-3p
- hsa-miR-205-3p
- hsa-miR-320d
- hsa-miR-212-5p
- hsa-miR-4261
- hsa-miR-4282
- hsa-miR-4676-3p
- hsa-miR-4429
- hsa-miR-196b-3p
- hsa-miR-320c
- hsa-miR-493-5p
- hsa-miR-3121-3p
- hsa-miR-506-3p
- hsa-miR-320a-3p
- hsa-miR-320b
- hsa-miR-1324
- hsa-miR-324-3p
- hsa-miR-4274
- hsa-miR-922
- hsa-miR-329-3p
- hsa-miR-362-5p
- hsa-miR-33a-3p
- hsa-miR-31-5p
- hsa-miR-452-3p
- hsa-miR-361-3p
- hsa-miR-136-3p
- hsa-miR-615-3p
